PD119125
Homo sapiens, Probes & Drugs

Targets (4):
- SIRT1 (sirtuin 1): biochemical pActivity 5.0
- SIRT2 (sirtuin 2): biochemical pActivity 5.47
- SIRT3 (sirtuin 3): biochemical pActivity 4.52
- SIRT5 (sirtuin 5): biochemical pActivity 5.21
